double-strand break repair via alternative nonhomologous end joining
Drosophila melanogaster, Gene Ontology annotations

An instance of double-strand break repair via nonhomologous end joining that is independent of factors important for V(D)J recombination (as opposed to classical nonhomologous end joining). It often results in a deletion with microhomology (i.e. 5-25bp homology) at the repair junction. Among different subclasses of nonhomologous end joining (NHEJ), alternative NHEJ appears to play a significant role in the etiology of mutations that arise during cancer development and treatment.

Identifier: GO:0097681
Synonyms: double-strand break repair via microhomology-mediated end joining
Parent terms: is a double-strand break repair via nonhomologous end joining
Aspect: biological process
Evidence codes: IBA biological aspect of ancestor; IEA electronic annotation; IMP mutant phenotype

Genes annotated directly (2):
- CG11986 (uncharacterized protein): involved in, IBA
- PolQ (DNA polymerase theta): involved in, IMP PMID:20617203; IMP PMID:27849606; IMP PMID:28542210; IBA; 1 more
